Organism: Gallus gallus
Source: Gene Ontology annotations
Aspect: biological process
Evidence codes: IEA electronic annotation

Genes annotated directly (1):
- A0A8V0XY91: involved in, IEA

GO term: pro-B cell differentiation
The process in which a precursor cell type acquires the specialized features of a pro-B cell. Pro-B cells are the earliest stage of the B cell lineage and undergo heavy chain D and J gene rearrangements, although they are not fully committed.
Identifier: GO:0002328
Synonyms: pro-B lymphocyte differentiation
Parent terms: is a lymphoid progenitor cell differentiation
